Module: M14.58 Protein synthesis
Species: Homo sapiens
Database: BloodGen3 blood transcription modules
Module aggregate: A1
Method: co-expression across 16 blood transcriptome conditions

Genes (17):
- LOC648343
- LOC653702
- LOC220433
- LOC651202
- LOC641848
- LOC645138
- RPLP1 (ribosomal protein lateral stalk subunit P1)
- LOC643949
- RPL14 (ribosomal protein L14)
- RPL7A (ribosomal protein L7a)
- LOC643007
- RPL7 (ribosomal protein L7)
- LOC653773
- LOC649946
- RPL9 (ribosomal protein L9)
- LOC651894
- LOC653658
